Disease: Sarcoplasmic Body Myopathy
Species: Homo sapiens
Database: Rat Genome Database disease ontology annotations
Description: An autosomal dominant disorder characterized by adult-onset muscle weakness affecting the proximal and distal muscles. Caused by heterozygous mutation in the MB gene on chromosome 22q11.
Identifier: DOID:9007848
Synonyms: myoglobinopathy; MYOSB
Parent terms: is a myopathy
Evidence codes: IAGP association of genotype and phenotype

Genes annotated directly (1):
- MB (myoglobin): IAGP from OMIM; IAGP from ClinVar PMID:25741868
